# benzatropine

Organism: Rattus norvegicus
Source: DrugCentral

Targets (7):
- Chrm1 (cholinergic receptor, muscarinic 1): pKi 9.23; gpcr
- Pgrmc1 (progesterone receptor membrane component 1): pKi 6.951; membrane receptor
- Chrm2 (cholinergic receptor, muscarinic 2): pKi 8.59; gpcr
- Slc6a3 (solute carrier family 6 member 3): pKi 6.93; transporter
- Adra1a (adrenoceptor alpha 1A): pIC50 6.85; gpcr
- Slc6a4 (solute carrier family 6 member 4): pKi 5.29; transporter
- Adra1b (adrenoceptor alpha 1B): pKi 7.387; gpcr
